Organism: Rattus norvegicus
Source: Reactome, Enrichment Map gene sets
Note: members projected from human orthologs

Genes (21):
Nr1h4, Akr1c1, Hsd17b4, Amacr, Ncoa1, Baat, Acox2, Cyp8b1, Hsd3b7, Abcb11, Rxra, Slc27a5, Akr1c2, Acot8, Slc27a2, Cyp7a1, Cyp7b1, Ncoa2, Cyp27a1, Akr1d1, Scp2

Pathway: Synthesis of bile acids and bile salts via 7alpha-hydroxycholesterol
Identifier: R-RNO-193368.1
